Organism: Rattus norvegicus
Source: Alliance of Genome Resources disease annotations
Evidence codes: IEA electronic annotation

Associated genes (1):
- Adam17 (ADAM metallopeptidase domain 17): implicated via orthology, IEA based on ADAM17 (Hsa)

Disease: neonatal inflammatory skin and bowel disease 1
An autoinflammatory disease that has material basis in homozygous mutation in the ADAM17 gene on chromosome 2p25.
Identifier: DOID:0061192
Synonyms: ADAM17-RELATED CONDITION; NISBD1
Parent terms: is a autosomal recessive disease; is a autoinflammatory disease; is a myocarditis; is a Neonatal Inflammatory Skin and Bowel Disease
